microRNA set: heparan sulfate proteoglycan biosynthetic process, enzymatic modification (GO:0015015)
Species: Homo sapiens
Database: miEAA, GO Annotations indirect mature

microRNAs (262):
hsa-miR-23b-3p, hsa-miR-4283, hsa-miR-7151-3p, hsa-miR-143-5p, hsa-miR-516b-5p, hsa-miR-410-3p, hsa-miR-5703, hsa-miR-520c-3p, hsa-miR-4434, hsa-miR-4635, hsa-miR-615-3p, hsa-miR-5011-5p, hsa-miR-570-5p, hsa-miR-4638-5p, hsa-miR-941, hsa-miR-144-5p, hsa-miR-331-3p, hsa-miR-6810-3p, hsa-miR-452-3p, hsa-miR-485-3p, hsa-miR-5683, hsa-miR-4423-5p, hsa-miR-4633-3p, hsa-miR-504-3p, hsa-miR-6133,
hsa-miR-5190, hsa-miR-520b-3p, hsa-miR-597-5p, hsa-miR-637, hsa-miR-8084, hsa-miR-548ao-5p, hsa-miR-4782-5p, hsa-miR-483-3p, hsa-miR-378f, hsa-miR-548ag, hsa-miR-1307-3p, hsa-miR-6805-3p, hsa-miR-4528, hsa-miR-6744-3p, hsa-miR-212-3p, hsa-miR-493-3p, hsa-miR-20b-5p, hsa-miR-106a-5p, hsa-miR-6758-5p, hsa-miR-4487, hsa-miR-190a-3p, hsa-miR-3135b, hsa-miR-766-3p, hsa-miR-548ai, hsa-miR-558,
hsa-miR-6506-5p, hsa-miR-548v, hsa-miR-6818-5p, hsa-miR-24-3p, hsa-miR-744-3p, hsa-miR-6845-3p, hsa-miR-100-5p, hsa-miR-3160-3p, hsa-miR-335-3p, hsa-miR-205-3p, hsa-miR-6875-3p, hsa-miR-1237-5p, hsa-miR-106b-5p, hsa-miR-3925-3p, hsa-miR-5089-5p, hsa-miR-513c-3p, hsa-miR-1306-5p, hsa-miR-5010-3p, hsa-miR-6864-5p, hsa-miR-4691-3p, hsa-miR-378d, hsa-miR-548c-3p, hsa-miR-4704-3p, hsa-miR-5698, hsa-miR-3681-3p,
hsa-miR-592, hsa-miR-4445-5p, hsa-miR-192-5p, hsa-miR-302a-3p, hsa-miR-6875-5p, hsa-miR-3182, hsa-miR-6747-3p, hsa-miR-7-1-3p, hsa-miR-3126-5p, hsa-miR-367-5p, hsa-miR-4659b-3p, hsa-miR-128-3p, hsa-miR-193b-3p, hsa-miR-4731-5p, hsa-miR-4276, hsa-miR-5582-3p, hsa-miR-4688, hsa-miR-6885-3p, hsa-miR-6129, hsa-miR-296-3p, hsa-miR-466, hsa-miR-372-3p, hsa-miR-6127, hsa-miR-5692a, hsa-miR-6767-3p,
hsa-miR-6720-5p, hsa-miR-18a-3p, hsa-miR-362-3p, hsa-miR-216a-3p, hsa-miR-6856-5p, hsa-miR-5706, hsa-miR-373-3p, hsa-miR-378e, hsa-miR-4642, hsa-miR-8485, hsa-miR-573, hsa-miR-3616-5p, hsa-miR-6499-3p, hsa-miR-6848-5p, hsa-miR-4722-3p, hsa-miR-17-5p, hsa-miR-4680-5p, hsa-miR-5591-5p, hsa-miR-6734-5p, hsa-miR-920, hsa-miR-520d-3p, hsa-miR-4438, hsa-miR-4477a, hsa-miR-619-5p, hsa-miR-4697-5p,
hsa-miR-3658, hsa-miR-6834-5p, hsa-miR-5589-5p, hsa-miR-4659a-3p, hsa-miR-6801-3p, hsa-miR-4638-3p, hsa-miR-6846-5p, hsa-let-7b-5p, hsa-miR-218-5p, hsa-miR-4313, hsa-miR-6778-3p, hsa-miR-651-3p, hsa-miR-4724-5p, hsa-miR-3120-3p, hsa-miR-6878-3p, hsa-miR-130a-5p, hsa-miR-5585-5p, hsa-miR-4668-5p, hsa-miR-4510, hsa-miR-93-5p, hsa-miR-1267, hsa-miR-5691, hsa-miR-4643, hsa-miR-3652, hsa-miR-1277-5p,
hsa-miR-1972, hsa-miR-520d-5p, hsa-miR-548e-3p, hsa-miR-539-5p, hsa-miR-6736-5p, hsa-miR-1976, hsa-miR-513a-5p, hsa-miR-6512-3p, hsa-miR-302d-3p, hsa-miR-513a-3p, hsa-miR-422a, hsa-miR-4789-5p, hsa-miR-21-5p, hsa-miR-574-5p, hsa-miR-6743-5p, hsa-miR-6807-5p, hsa-miR-4539, hsa-miR-4488, hsa-miR-335-5p, hsa-miR-378c, hsa-miR-6849-3p, hsa-miR-6500-5p, hsa-miR-3127-3p, hsa-miR-4732-3p, hsa-miR-519d-3p,
hsa-miR-3924, hsa-miR-4668-3p, hsa-miR-8068, hsa-miR-4789-3p, hsa-miR-520e-3p, hsa-miR-329-3p, hsa-miR-92a-3p, hsa-miR-3194-3p, hsa-miR-4531, hsa-miR-520h, hsa-miR-6867-5p, hsa-miR-132-3p, hsa-miR-147a, hsa-miR-548a-3p, hsa-miR-4516, hsa-miR-6726-5p, hsa-miR-3606-3p, hsa-miR-7109-3p, hsa-miR-30d-3p, hsa-miR-548az-3p, hsa-miR-23c, hsa-miR-7151-5p, hsa-miR-1226-5p, hsa-miR-6126, hsa-miR-4430,
hsa-miR-7-2-3p, hsa-miR-4690-5p, hsa-miR-548f-3p, hsa-let-7e-5p, hsa-miR-30a-3p, hsa-miR-378b, hsa-miR-484, hsa-miR-1262, hsa-miR-6756-3p, hsa-miR-6721-5p, hsa-miR-6727-3p, hsa-miR-4290, hsa-miR-7856-5p, hsa-miR-152-3p, hsa-miR-539-3p, hsa-miR-6501-5p, hsa-miR-512-3p, hsa-miR-1-3p, hsa-miR-5589-3p, hsa-miR-1299, hsa-miR-302c-3p, hsa-miR-4300, hsa-miR-5693, hsa-miR-548ba, hsa-miR-378a-3p,
hsa-miR-6130, hsa-miR-124-3p, hsa-miR-627-3p, hsa-miR-4772-3p, hsa-miR-23a-3p, hsa-miR-20a-5p, hsa-miR-1234-3p, hsa-miR-548ar-3p, hsa-miR-6075, hsa-miR-302e, hsa-miR-302b-3p, hsa-miR-3185, hsa-miR-520g-3p, hsa-miR-6504-3p, hsa-miR-548ax, hsa-miR-524-5p, hsa-miR-4328, hsa-miR-520a-3p, hsa-miR-1304-5p, hsa-miR-4757-5p, hsa-miR-508-5p, hsa-miR-6780a-3p, hsa-miR-378h, hsa-miR-3662, hsa-miR-486-3p,
hsa-miR-4766-5p, hsa-miR-150-5p, hsa-miR-375-3p, hsa-miR-4701-3p, hsa-miR-122-5p, hsa-miR-186-3p, hsa-miR-30e-3p, hsa-miR-7107-5p, hsa-miR-378i, hsa-miR-191-5p, hsa-miR-1251-3p, hsa-miR-526b-3p
